GO term: neuron development
Species: Xenopus laevis
Database: Gene Ontology annotations
Description: The process whose specific outcome is the progression of a neuron over time, from initial commitment of the cell to a specific fate, to the fully functional differentiated cell.
Identifier: GO:0048666
Parent terms: is a cell development; part of neuron differentiation
Child terms with annotated genes: neuron recognition (3); central nervous system neuron development (2); neuron projection development (45); neuromast hair cell development (1); photoreceptor cell development (1); neuron maturation (3); cell morphogenesis involved in neuron differentiation (27)
Aspect: biological process
Evidence codes: IDA direct assay; IEA electronic annotation; IMP mutant phenotype; ISS sequence or structural similarity; TAS traceable author statement

Genes annotated directly (10):
- rac1.L (Rac family small GTPase 1 L homeolog): acts upstream of or within negative effect, IMP PMID:33020520; IMP (occurs in motor neuron) PMID:33020520
- rhoa.L (ras homolog family member A L homeolog): acts upstream of or within negative effect, IMP PMID:33020520; IMP (occurs in motor neuron) PMID:33020520
- cdc42.L (cell division cycle 42 L homeolog): acts upstream of or within positive effect, IMP PMID:33020520; IMP (occurs in motor neuron) PMID:33020520
- cdc42.S (cell division cycle 42 S homeolog): acts upstream of or within positive effect, IMP PMID:33020520
- pacsin1.S (protein kinase C and casein kinase substrate in neurons 1 S homeolog): acts upstream of or within, IEA
- cav1.L (caveolin 1 L homeolog): acts upstream of or within, IMP PMID:33020520; IMP (occurs in motor neuron) PMID:33020520
- fzd5.S (frizzled class receptor 5 S homeolog): acts upstream of or within, TAS PMID:16854977
- mturn.S (maturin, neural progenitor differentiation regulator homolog (Xenopus) S homeolog): acts upstream of or within, IDA PMID:24095902
- atat1.S (alpha tubulin acetyltransferase 1 S homeolog): acts upstream of or within, IEA
- ascl1.L (achaete-scute family bHLH transcription factor 1 L homeolog): acts upstream of or within, ISS

Further genes annotated to more specific terms (50):
abitram.S, app.L, arl3.S, bcan.S, bmp7.L, bmp7.S, camsap1.S, camsap2.L, camsap2.S, camsap3.L, cdk5.L, ctnna2.L, dcc.L, dcc.S, draxin.L, draxin.S, ephb1.S, flrt3.S, foxb1.S, gdnf.L, impact.L, l1cam.S, lamb4.L, lhx1.L, lhx9.S,
llph.S, ncdn.S, ndnf.L, nrp1.L, nrp2.L, nrp2.S, nyap1.L, pak1.S, plxna3.L, plxna4.L, plxna4.S, rab5a.L, rara.S, robo1.L, robo1.S, sclt1.L, sclt1.S, sema3a.L, sema3a.S, slc44a4.L, slit2.S, spast.L, spast.S, XB5969698.L, zpr1.L
